Set: RRS1
Species: Saccharomyces cerevisiae
Database: YeastEnrichr library PPI Hubs BioGRID 2018
Set type: interaction partners of the named gene

Genes (82):
CKA2 SKI8 UTP22 BRX1 EBP2 ECM16 RPN11 UBC4 CIC1 RPN9 TCO89 RTK1 KIN4 YHS7 GLC7 ORC2 SPB4 DBP6 SSB2 RGC1 PUS4 RPF2 NOC3 ESF1 SAW1
MAK21 RPC82 NOP15 GDT1 DHH1 HRK1 VAM6 MPS3 SSF1 RPL5 MPT5 NOP13 CGR1 NOP7 RPL11B KTI11 MRK1 SGV1 NOC4 HCA4 NOC2 NOG1 ULP2 RPP0 SKA1
RPA135 MTR4 PDP3 OCA1 POL5 UBC9 THP3 DBP7 DOT1 SAS5 UTP10 BIM1 NSE3 OSH3 NOP2 BFR1 BRE5 NOG2 YRA1 SAM50 ORC6 RIM11 RRP5 GAG1 BCK1
CCR4 RSA4 LSG1 SIR4 RLP7 RPL11A RPL3
